Organism: Homo sapiens
Source: Human Phenotype Ontology gene annotations

Genes with this phenotype in their diseases (74):
- ADGRG2 (adhesion G protein-coupled receptor G2): X-linked congenital bilateral absence of vas deferens (OMIM:300985)
- ALG13 (ALG13 UDP-N-acetylglucosaminyltransferase subunit): developmental and epileptic encephalopathy, 36 (OMIM:300884)
- AR (androgen receptor): Prostate Cancer, Hereditary, X-Linked 3 (OMIM:301120)
- ARR3 (arrestin 3): myopia 26, X-linked, female-limited (OMIM:301010)
- ARX (aristaless related homeobox): corpus callosum agenesis-abnormal genitalia syndrome (OMIM:300004); X-linked lissencephaly with abnormal genitalia (OMIM:300215)
- BCOR (BCL6 corepressor): microphthalmia, syndromic 1 (OMIM:309800)
- BGN (biglycan): Meester-Loeys syndrome (OMIM:300989)
- BMP15 (bone morphogenetic protein 15): ovarian dysgenesis 2 (OMIM:300510)
- CACNA1F (calcium voltage-gated channel subunit alpha1 F): congenital stationary night blindness 2A (OMIM:300071); Aland island eye disease (OMIM:300600)
- CASK (calcium/calmodulin dependent serine protein kinase): FG syndrome 4 (OMIM:300422)
- CHM (CHM Rab escort protein): choroideremia (OMIM:303100)
- CNKSR2 (connector enhancer of kinase suppressor of Ras 2): intellectual developmental disorder, X-linked, syndromic, Houge type (OMIM:301008)
- COL4A3 (collagen type IV alpha 3 chain): X-linked Alport syndrome (OMIM:301050)
- COL4A4 (collagen type IV alpha 4 chain): X-linked Alport syndrome (OMIM:301050)
- COL4A5 (collagen type IV alpha 5 chain): X-linked Alport syndrome (OMIM:301050)
- CRB1 (crumbs cell polarity complex component 1): pigmented paravenous retinochoroidal atrophy (OMIM:172870)
- CSF2RA (colony stimulating factor 2 receptor subunit alpha): surfactant metabolism dysfunction, pulmonary, 4 (OMIM:300770)
- CT55 (cancer/testis antigen 55): spermatogenic failure, X-linked, 7 (OMIM:301106)
- CYLC1 (cylicin 1): X-linked spermatogenic failure 8 (OMIM:301119)
- DCX (doublecortin): lissencephaly type 1 due to doublecortin gene mutation (OMIM:300067)
- DLG3 (discs large MAGUK scaffold protein 3): intellectual developmental disorder, X-linked 90 (OMIM:300850, 14/14)
- DMD (dystrophin): dilated cardiomyopathy 3B (OMIM:302045)
- EMD (emerin): dilated cardiomyopathy 3C (OMIM:301163)
- F8 (coagulation factor VIII): X-Linked Thrombophilia due to Factor VIII Defect (OMIM:301071)
- FAM50A (family with sequence similarity 50 member A): Armfield syndrome (OMIM:300261)
- FHL1 (four and a half LIM domains 1): reducing body myopathy 1B (OMIM:300718)
- FLNA (filamin A): cardiac valvular dysplasia, X-linked (OMIM:314400); FG Syndrome 2 (OMIM:300321)
- FMR1 (fragile X messenger ribonucleoprotein 1): premature ovarian failure 1 (OMIM:311360)
- FRMD7 (FERM domain containing 7): nystagmus 1, congenital, X-linked (OMIM:310700)
- GABRA3 (gamma-aminobutyric acid type A receptor subunit alpha3): epilepsy, X-linked 2, with or without impaired intellectual development and dysmorphic features (OMIM:301091)
- GCNA (germ cell nuclear acidic peptidase): spermatogenic failure, X-linked, 4 (OMIM:301077)
- GDI1 (GDP dissociation inhibitor 1): intellectual developmental disorder, X-linked 41 (OMIM:300849)
- GLRA2 (glycine receptor alpha 2): intellectual developmental disorder, X-linked, syndromic, Pilorge type (OMIM:301076)
- GPR101 (G protein-coupled receptor 101): pituitary adenoma, growth hormone-secreting, 2 (OMIM:300943)
- GPR143 (G protein-coupled receptor 143): X-linked recessive ocular albinism (OMIM:300500)
- HDAC8 (histone deacetylase 8): Cornelia de Lange syndrome 5 (OMIM:300882)
- HMGB3 (high mobility group box 3): X-linked colobomatous microphthalmia-microcephaly-intellectual disability-short stature syndrome (OMIM:300915)
- HUWE1 (HECT, UBA and WWE domain containing E3 ubiquitin protein ligase 1): intellectual developmental disorder, X-linked, syndromic, Turner type (OMIM:309590)
- IKBKG (inhibitor of nuclear factor kappa B kinase regulatory subunit gamma): autoinflammatory disease, X-linked (OMIM:301081)
- MECP2 (methyl-CpG binding protein 2): autistic disorder (OMIM:300496)
- NAA10 (N-alpha-acetyltransferase 10, NatA catalytic subunit): microphthalmia, syndromic 1 (OMIM:309800)
- NDUFB11 (NADH:ubiquinone oxidoreductase subunit B11): mitochondrial complex I deficiency, nuclear type 30 (OMIM:301021)
- NHS (NHS actin remodeling regulator): cataract 40 (OMIM:302200)
- NLGN3 (neuroligin 3): autism, susceptibility to, X-linked 1 (OMIM:300425)
- NLGN4X: autism, susceptibility to, X-linked 2 (OMIM:300495)
- NR0B1 (nuclear receptor subfamily 0 group B member 1): 46,XY sex reversal 2 (OMIM:300018)
- PCDH19 (protocadherin 19): developmental and epileptic encephalopathy, 9 (OMIM:300088)
- PRICKLE3 (prickle planar cell polarity protein 3): Leber Optic Atrophy, Susceptibility To (OMIM:308905)
- RBBP7 (RB binding protein 7, chromatin remodeling factor): X-linked spermatogenic failure 9 (OMIM:301137)
- RBMX: intellectual developmental disorder, X-linked, syndromic, Gustavson type (OMIM:309555)
- RP2 (RP2 activator of ARL3 GTPase): retinitis pigmentosa 2 (OMIM:312600)
- RPGR (retinitis pigmentosa GTPase regulator): X-linked cone-rod dystrophy 1 (OMIM:304020); retinitis pigmentosa 3 (OMIM:300029)
- RPS6KA3 (ribosomal protein S6 kinase A3): intellectual developmental disorder, X-linked 19 (OMIM:300844)
- SHOX (SHOX homeobox): SHOX-related short stature (OMIM:300582)
- SLITRK2 (SLIT and NTRK like family member 2): intellectual developmental disorder, X-linked 111 (OMIM:301107)
- SOX3 (SRY-box transcription factor 3): intellectual developmental disorder, X-linked, with panhypopituitarism (OMIM:300123); panhypopituitarism, X-linked (OMIM:312000)
- SPIN4 (spindlin family member 4): Lui-Jee-Baron syndrome (OMIM:301114)
- SRPK3 (SRSF protein kinase 3): intellectual developmental disorder, X-linked 114 (OMIM:301134)
- SSX1 (SSX family member 1): spermatogenic failure, X-linked, 5 (OMIM:301099)
- STAG2 (STAG2 cohesin complex component): Mullegama-Klein-Martinez syndrome (OMIM:301022)
- STEEP1 (STING1 ER exit protein 1): intellectual developmental disorder, X-linked 107 (OMIM:301013)
- SYN1 (synapsin I): intellectual developmental disorder, X-linked 50 (OMIM:300115)
- TBC1D8B (TBC1 domain family member 8B): nephrotic syndrome, type 20 (OMIM:301028)
- TBL1X: hypothyroidism, congenital, nongoitrous, 8 (OMIM:301033)
- TBX22 (T-box transcription factor 22): Abruzzo-Erickson syndrome (OMIM:302905); cleft palate with or without ankyloglossia, X-linked (OMIM:303400)
- TFE3 (transcription factor binding to IGHM enhancer 3): intellectual developmental disorder, X-linked, syndromic, with pigmentary mosaicism and coarse facies (OMIM:301066)
- THOC2 (THO complex subunit 2): arthrogryposis multiplex congenita-7, X-linked (OMIM:301127)
- TLR8 (toll like receptor 8): immunodeficiency 98 with autoinflammation, X-linked (OMIM:301078)
- USP26 (ubiquitin specific peptidase 26): spermatogenic failure, X-linked, 6 (OMIM:301101)
- XIAP: X-linked lymphoproliferative disease due to XIAP deficiency (OMIM:300635)
- XK: XK-related neurodegenerative disease (OMIM:300842)
- ZDHHC9 (zDHHC palmitoyltransferase 9): intellectual developmental disorder, X-linked, syndromic, Raymond type (OMIM:300799)
- ZFX: intellectual developmental disorder, X-linked, syndromic 37 (OMIM:301118)
- ZNF711 (ZFX family zinc finger ZNF711): intellectual developmental disorder, X-linked 97 (OMIM:300803)

Further genes annotated to more specific terms (191):
ABCB7, ABCD1, ACSL4, AFF2, AIFM1, AIPL1, ALAS2, AMELX, AMER1, AMMECR1, ANOS1, AP1S2, ARHGEF9, ARL6, ARSL, ATP11C, ATP2B3, ATP6AP1, ATP6AP2, ATP7A, ATRX, AVPR2, BCAP31, BCORL1, BRWD3,
BTK, C1GALT1C1, CCDC22, CCNQ, CD40LG, CDKL5, CFAP418, CFAP47, CFP, CHRDL1, CLCN4, CLCN5, CLDN2, CLRN1, CNGA1, COL4A6, COX7B, CRX, CSTF2, CUL4B, CYBB, DDX3X, DIAPH2, DKC1, DNAAF6,
DOCK11, EBP, EDA, EFNB1, EIF2S3, ELF4, F9, FANCB, FGD1, FGF13, FGF16, FOXP3, FRMPD4, FTSJ1, G6PD, GATA1, GJB1, GK, GLA, GPC3, GPC4, GPRASP2, GRIA3, HCCS, HCFC1,
HDAC6, HNRNPH2, HPRT1, HS6ST2, HSD17B10, IDH3G, IDS, IGBP1, IGSF1, IL1RAPL1, IL2RG, IQSEC2, IRS4, KDM5C, KDM6A, KIF4A, KLHL15, L1CAM, LAGE3, LAMP2, LAS1L, LRAT, MAGED2, MAGT1, MAMLD1,
MAOA, MBTPS2, MCTS1, MED12, MID1, MID2, MSL3, MSN, MTM1, NDP, NDUFA1, NEXMIF, NKAP, NONO, NSDHL, NYX, OCRL, OFD1, OGT, OPHN1, OPN1LW, OPN1MW, OTC, OTUD5, PAK3,
PDE6G, PDHA1, PDK3, PGK1, PHEX, PHF6, PHF8, PHKA1, PHKA2, PIGA, PLP1, POF1B, POLA1, PORCN, POU3F4, PQBP1, PRPS1, PTCHD1, RAB39B, RBM10, RBP3, RLIM, RNF113A, ROM1, RPL10,
RS1, SASH3, SH2D1A, SH3KBP1, SLC16A2, SLC35A2, SLC6A8, SLC9A6, SLC9A7, SMC1A, SMPX, SMS, SRY, SSR4, STS, SYP, TAF1, TAFAZZIN, TBC1D32, TCEAL1, TEX11, TIMM8A, TLR7, TMLHE, TRAPPC2,
TSPAN7, TSR2, UBA1, UBE2A, UBQLN2, UPF3B, USP27X, USP9X, VMA21, WAS, WDR45, WNK3, ZC4H2, ZIC3, ZMYM3, ZRSR2

Phenotype: X-linked inheritance
A mode of inheritance that is observed for traits related to a gene encoded on the X chromosome.
Identifier: HP:0001417
Synonyms: monoallelic_X; X-linked
Parent terms: is a Mendelian inheritance
Child terms with annotated genes: X-linked recessive inheritance (183); X-linked dominant inheritance (64)
